Organism: Sus scrofa
Source: Gene Ontology annotations
Aspect: molecular function
Evidence codes: IEA electronic annotation; ISS sequence or structural similarity

Genes annotated directly (3):
- PLPP1 (phospholipid phosphatase 1): enables, IEA; ISS
- PLPP4 (phospholipid phosphatase 4): enables, IEA
- PLPP5 (phospholipid phosphatase 5): enables, IEA

GO term: diacylglycerol diphosphate phosphatase activity
Catalysis of the reaction: a 1,2-diacyl-sn-glycerol 3-diphosphate + H2O = a 1,2-diacyl-sn-glycerol 3-phosphate + phosphate.
Identifier: GO:0000810
Synonyms: DGPP phosphatase activity; DGPP phosphohydrolase activity; diacylglycerol pyrophosphate phosphatase activity
Parent terms: is a pyrophosphatase activity
